Organism: Mus musculus
Source: Gene Ontology annotations
Aspect: molecular function
Evidence codes: IBA biological aspect of ancestor; IDA direct assay; IEA electronic annotation; ISO sequence orthology; ISS sequence or structural similarity

Genes annotated directly (17):
- Blm (Bloom syndrome, RecQ like helicase): enables, ISO
- Bptf (bromodomain PHD finger transcription factor): contributes to, IEA; ISO
- Chd8 (chromodomain helicase DNA binding protein 8): enables, IEA
- Ddx11 (DEAD/H box helicase 11): enables, ISO
- Dmc1 (DNA meiotic recombinase 1): enables, IEA; IBA; ISO
- Hltf (helicase-like transcription factor): enables, IDA PMID:9427542; IBA
- Ighmbp2 (immunoglobulin mu DNA binding protein 2): enables, ISS; ISO
- Rad51 (RAD51 recombinase): enables, IEA; IBA
- Rad51b (RAD51 paralog B): enables, IBA; IEA; ISO
- Rad51d (RAD51 paralog D): enables, ISS; IBA; IEA; ISO
- Rbbp4 (retinoblastoma binding protein 4, chromatin remodeling factor): contributes to, ISS; IEA; ISO
- Ruvbl1 (RuvB-like AAA ATPase 1): enables, IEA
- Ruvbl2 (RuvB-like AAA ATPase 2): enables, IEA
- Smarca1 (SNF2 related chromatin remodeling ATPase 1): contributes to, ISS; ISO
- Smarcal1 (SNF2 related chromatin remodeling ATPase like 1): enables, IDA PMID:10857751
- Ttf2 (transcription termination factor, RNA polymerase II): enables, IBA; IEA; ISO
- Xrcc6 (X-ray repair cross complementing 6): enables, ISO

Genes annotated directly: enables, IEA; ISO (8):
- Btaf1 (B-TFIID TATA-box binding protein associated factor 1)
- Msh2 (mutS homolog 2)
- Msh6 (mutS homolog 6)
- Rad54l (RAD54 like (S. cerevisiae))
- Rfc3 (replication factor C (activator 1) 3)
- Smarca4 (SWI/SNF related, matrix associated, actin dependent regulator of chromatin, subfamily a, member 4)
- Top2a (topoisomerase (DNA) II alpha)
- Xrcc5 (X-ray repair complementing 5)

Genes annotated directly: enables, ISS; IEA; ISO (6):
- Cdk7 (cyclin dependent kinase 7)
- Chd6 (chromodomain helicase DNA binding protein 6)
- Dhx36 (DEAH-box helicase 36)
- Ercc6 (excision repair cross-complementing rodent repair deficiency, complementation group 6)
- Ino80 (INO80 complex subunit)
- Rad54b (RAD54 homolog B (S. cerevisiae))

Further genes annotated to more specific terms (96):
Anxa1, Arid1a, Arid2, Ascc3, Atad5, Atrx, Brip1, Cecr2, Chd1, Chd1l, Chd2, Chd3, Chd4, Chd5, Chd7, Chrna4, Chtf18, Chtf8, Daxx, Ddx1, Ddx3x, Dhx30, Dhx9, Dna2, Dscc1,
Ercc2, Ercc3, Ercc6l, Fancm, Fbh1, G3bp1, Helb, Hells, Helq, Hfm1, Mcm2, Mcm3, Mcm4, Mcm5, Mcm6, Mcm7, Mcm8, Mcm9, Mlh1, Mlh3, Morc2a, Morc2b, Mre11a, Msh3, Msh4,
Msh5, Myd88, Nav2, Npm2, Pif1, Pms1, Pms2, Polq, Rad17, Rad50, Rad51c, Rad54l2, Recql, Recql4, Recql5, Rfc1, Rfc2, Rfc4, Rfc5, Rsf1, Rtel1, Setx, Smarca2, Smarca5, Smarcad1,
Smarcb1, Smarcc1, Smarcc2, Smarcd1, Smarcd2, Smarcd3, Smarce1, Spo11, Srcap, Supv3l1, Top2b, Trp53, Twnk, Upf1, Wapl, Wrn, Wrnip1, Xrcc2, Xrcc3, Zgrf1, Zranb3

GO term: ATP-dependent activity, acting on DNA
Catalytic activity that acts to modify DNA, driven by ATP hydrolysis.
Identifier: GO:0008094
Synonyms: adenosinetriphosphatase (DNA-dependent); ATPase activity, acting on DNA; ATPase, acting on DNA; DNA dependent ATPase activity; DNA-dependent adenosinetriphosphatase activity; DNA-dependent ATPase activity
Parent terms: is a catalytic activity, acting on DNA; is a ATP-dependent activity
Child terms with annotated genes: DNA helicase activity (59); DNA clamp loader activity (9); DNA topoisomerase type II (double strand cut, ATP-hydrolyzing) activity (3); DNA translocase activity (6); DNA/RNA helicase activity (7); ATP-dependent DNA/DNA annealing activity (5); DNA clamp unloader activity (2); ATP-dependent protein-DNA unloader activity (2); ATP-dependent chromatin remodeler activity (37); ATP-dependent DNA damage sensor activity (17)
